Gene set: mhc class ii protein complex
Species: Homo sapiens
Database: Harmonizome dataset COMPARTMENTS Curated Protein Localization Evidence Scores
Description: A transmembrane protein complex composed of an MHC class II alpha and MHC class II beta chain, and with or without a bound peptide or polysaccharide antigen. (Gene Ontology, GO_0042613)
Set type: cellular component
Association: protein-cellular component associations by integrating evidence from manual literature curation
Measurement: association by literature curation

Genes (17):
HLA-DQB2, HLA-DRA, HLA-DPB1, HLA-DRB1, HLA-DPA1, HLA-DMA, HLA-DMB, HLA-DOB, HLA-DOA, HLA-DQB3, HLA-DRB5, HLA-DRB4, HLA-DQA1, HLA-DRB3, HLA-DQA2, HLA-DQB1, CD74
